GO term: L-serine catabolic process
Species: Candida albicans SC5314
Database: Gene Ontology annotations
Description: The chemical reactions and pathways resulting in the breakdown of L-serine.
Identifier: GO:0006565
Synonyms: L-serine breakdown; L-serine catabolism; L-serine degradation
Parent terms: is a L-serine metabolic process; is a amino acid catabolic process; is a proteinogenic amino acid catabolic process
Aspect: biological process
Evidence codes: IBA biological aspect of ancestor

Genes annotated directly (2):
- CHA1 (Cha1p): involved in, IBA
- CAALFM_C306280WA (L-serine/L-threonine ammonia-lyase): involved in, IBA
